# podosome core

Organism: Mus musculus
Source: Gene Ontology annotations
Aspect: cellular component
Evidence codes: IEA electronic annotation; ISO sequence orthology

The F-actin-rich core of an adhesion structure characterized by formation upon cell substrate contact and localization at the substrate-attached part of the cell.

Genes annotated directly (3):
- Actr2 (actin related protein 2): located in, ISO
- Actr3 (ARP3 actin-related protein 3): located in, ISO; IEA
- Arpc2 (actin related protein 2/3 complex, subunit 2): located in, ISO

Identifier: GO:0061825
Parent terms: is a cellular anatomical structure; part of podosome
